microRNA set: NONHSAG031960
Species: Homo sapiens
Database: miEAA, NPInter precursor

microRNAs (1):
- hsa-mir-320a
